Organism: Homo sapiens
Source: miEAA, NPInter mature

microRNAs (13):
- hsa-miR-129-5p
- hsa-miR-15b-5p
- hsa-miR-16-1-3p
- hsa-miR-195-3p
- hsa-miR-212-5p
- hsa-miR-27b-3p
- hsa-miR-369-3p
- hsa-miR-424-5p
- hsa-miR-4644
- hsa-miR-497-3p
- hsa-miR-503-3p
- hsa-miR-6835-3p
- hsa-miR-9-5p

microRNA set: NONHSAG006016
